mantle zone of OCx
Mus musculus, Enrichr library Allen Brain Atlas

Set type: genes expressed above or below the brain average in a brain structure
Resource: http://www.brain-map.org/

Up-regulated or higher (301):
A2ml1, Abcb6, Abhd14a, Abl1, Abraxas1, Acap1, Acvr1b, Adamts9, Adrb1, Afap1l1, Akirin1, Alkbh7, Ang, Ap4s1, Arhgap32, Arl4d, Arnt, Arpp21, Asap1, Atg4c, Atoh8, Baz1a, Bcor, Bhlhe40, Blnk,
Boll, C17ORF53, C17ORF59, C17ORF75, C17ORF96, Ca5a, Ca5b, Camk1g, Camp, Casp8, Ccdc86, Cckbr, Ccn1, Ccnt1, Cd34, Cdh12, Cdh19, Cdkn1a, Cebpe, Chmp4c, Chrm4, CLEC18B, Clec4f, Cntn3, Coch,
Cox18, Crybb1, Csrnp3, Cuedc1, Cux2, Cxadr, CXORF56, Cyb5r2, Dact2, Dctn6, Ddx19a, Dennd5b, Dhh, Hrh2, Dio2, Dkk3, Dlg1, Dnai2, Dnajb5, Dtwd1, Dusp14, Dusp18, Dusp3, Dusp6, Dvl2,
Egln1, Egr1, Egr2, Egr3, Elovl2, Epha4, Erf, Fadd, Fam131a, Fbxl12, Fbxo41, Fgf5, Fgf6, Fgf8, Fgf9, Fhip1b, Fibin, Fos, Fosb, Frmd6, Gale, Galnt7, Gatad2b, Gca, Gdf7,
Gipc1, Glt8d2, Gnb1l, Gpam, Gpd2, Gsc2, Gtf2h4, Hcfc2, Hdac7, Hddc3, Hkdc1, Hmgcr, Hoxa3, Hoxc12, Hoxd12, Hrh1, Ier5, Ifitm5, Igfbp4, Igfn1, Igsf9b, Il17ra, Ing2, Insm2, Ints7,
Irs2, Itga4, Jpt2, Jsrp1, Kcnb1, Kcnh5, Kcnq5, KIAA1107, KIAA1244, KIAA1462, KIAA1549L, Klf15, Klf4, Klf9, Lamc2, Lims2, Lingo1, Lingo2, Lratd2, Lrrc4c, Lsm6, Ltk, Mad2l2, Mall, Mapk4,
Mef2c, Mertk, Mphosph6, Mras, Mtpn, Mybl1, Myl4, Mylk3, Ndufaf3, Nectin3, Nemp1, Net1, Nfix, Nherf4, Nlk, Nmd3, Arc, Nop53, Npnt, Nptx2, Nr3c1, Nr4a1, Nr4a3, Nudt16l1, Nudt17,
Or13a1, Or1b1, Or52b4, Osbpl10, Osbpl3, Pak5, Pak6, Pamr1, Pcdhb4, Pcsk1, Pde8b, Pdlim1, Pdp1, Pdzrn3, Per1, Phf21b, Pigh, Pim3, Pip5k1c, Pitx3, Pknox2, Pla2g2e, Plekha4, Ccn3, Pomgnt1,
Popdc2, Pou5f2, Ppid, Ppm1l, Ppp1r3b, Pqbp1, Prag1, Prex1, Prrg3, Psd3, Psmg3, Ptgs2, R3hdm1, R3hdm2, Rab11fip4, Raph1, Rfx4, Rgs4, Cck, Rnf214, Rorb, Rpp25, Rptn, Rtf1, Satb1,
Satb2, Schip1, Sema3g, Septin8, Sfxn3, Sgsm1, Sh3rf3, Slamf6, Slc14a2, Slc27a5, Slc39a10, Slc60a1, Slc6a16, Slc9a9, Smarca4, Smpd1, Smpdl3b, Smtnl1, Smyd5, Snap29, Sox18, Spag5, Spata2, Spats2l, Spry2,
St3gal5, Stard8, Stk40, Stx1a, Sumo2, Susd4, Syn1, Sytl2, Tanc2, Tbc1d30, Tbr1, Tdg, Tg, Tgfbr1, Thrb, Tmem132d, Tmem198, Tmem44, Tmem45b, Tmem86a, Tnfrsf11a, Tnfrsf13b, Tnfrsf19, Tnnc1, Tnrc18,
Toe1, Top2b, Trib1, Ube2t, Ubtd2, Vgll4, Vipr1, Vopp1, Vps13a, Wdr83, Wnt10a, Wnt9a, Xab2, Ykt6, Zbtb16, Zbtb45, Zdhhc8, Zfp281, Zfp37, Zfp428, Zfp655, Zfp771, ZNF175, ZNF282, ZNF334,
ZNF606

Down-regulated or lower (300):
Sema6d, Slc8a3, Polr2b, Th, Pik3c2b, Pglyrp2, Vat1, Gpr101, Ndufaf1, Cdk18, Alg2, Gpx3, Dpysl3, Sdc2, Sema5a, Hspb8, Tslp, Glra1, Ncam1, Rec8, Elovl5, Ddr1, Cdh5, Tgfbr2, S100a16,
Scg2, Aldoc, Slc38a1, Gltp, Wscd1, Tmem205, Uso1, Rps13, Plekhh1, Als2, Hsd17b2, Ublcp1, Cisd2, Kctd9, Itih3, Gkap1, Pnpla6, Lgals8, Panx3, Pcmtd1, Akap8, Amy2b, Cd74, Bcl2l12, Cmtm5,
Slc16a4, Aqp4, Tmem35a, Avil, Jam2, Qki, Get1, Endod1, Ostc, Cacna2d2, Ache, Grb10, Rftn1, Hopx, Ehd4, Fbxl4, Abhd3, Carmil3, Crat, Dennd1b, Septin4, Gpr171, Nit2, H1f8, Kif12,
Ahcy, Abcc2, Qdpr, Anln, Aif1l, Mylk, Nbas, Zbtb20, Tmc4, Peg10, Slc17a6, Pcolce2, Top1mt, Gprc5b, Gfra1, Cab39l, Itpk1, Capza1, Inpp4b, Isl1, Pik3r4, Tspan4, Mtss1, Klhl24, Stk32a,
Fabp5, Sms, Samhd1, Maged2, Cntn2, Mmut, Selenop, Gtf2h2, Pnoc, Dtd1, Calb2, Ldhd, Dlk1, Ret, Raf1, Ssr1, Hs6st2, Asl, Arhgap22, Maob, Slc41a3, Igf2, Nts, Igdcc4, Tapbp,
Tcta, Arhgap24, Pla2g6, Sema6a, Hmga1, C14ORF37, Kcnk13, C8ORF37, Mpnd, Elof1, Crabp1, Cacng5, Npc1, Pld2, Fgfr1, Idnk, Tgds, Apool, Ech1, S100b, C16ORF13, Slc5a3, Mvk, Lhfpl3, Ldlr,
Il17rb, Rpp21, Stab1, Zfhx3, Tmx1, Entpd2, Eps15l1, Oprm1, Mrps22, C10ORF11, Scpep1, Gpr37, Scand1, Hcrtr1, Pgm1, Tmem176a, Dgka, SERPINB1, Ppcs, Ift52, Mmp15, Exosc3, Gmps, Necab2, Arhgap36,
Jkamp, Slc6a13, Txndc5, Spag1, Nrg4, Gjc3, Sgpp1, Comtd1, Ampd3, S100pbp, Rnf128, Kcnj13, Lrsam1, Cachd1, Ndrg1, Ddc, Abhd4, Htr1b, Lrig1, Zng1, Bcan, CYP2J2, Jmjd8, Rfk, Glp1r,
Gfap, Tmem106c, Zfp618, Tbc1d4, Pofut2, Rbm4, Txnip, Fstl1, Vim, Slc6a9, Abcg2, Reps1, Zfp276, Dctd, Slbp, Fah, Krtcap2, MGC50722, Polr3e, Mag, Slc39a12, Pdgfrl, Cd302, Tbxas1, Me1,
Dock6, Pcbp3, Fzd8, Adamts5, Ankrd55, Snx20, Pnpla2, Ampd2, Htr2c, Rpl18a, Hook3, Gjb1, Dbi, Arhgef10, Tppp3, Ascc2, Fnta, Fa2h, Chst2, Dnajb4, Pigv, Slc4a2, Tmem63a, Axin1, Gal,
Idh2, Pbx3, Rasgrp3, Tanc1, Prkca, St8sia1, Dll1, Usp54, Mip, Tmem186, MZT2A, Lsamp, Tnk1, Pacs2, Sparc, Sfrp2, Carhsp1, Slc6a11, Col9a1, Atp1a2, Tubb4a, Slc33a1, Cep120, Khk, Glo1,
Gpr137, Eif6, Flt1, Mepce, Prr5l, Baiap3, Lrch1, Ca2, Hcn3, Mettl21a, P4ha2, Aimp2, Pcdha7, Daam2, Lrrc49, Snx22, Rfxank, Eddm3b, Mmp9, Ms4a13, Col11a1, Ece2, Nsmaf, Pak2, Fads1
